microRNA set: negative regulation of protein localization to cell surface (GO:2000009)
Species: Mus musculus
Database: miEAA, GO Annotations indirect mature

microRNAs (30):
mmu-miR-539-3p, mmu-miR-106b-5p, mmu-miR-362-5p, mmu-miR-743a-3p, mmu-miR-494-3p, mmu-miR-381-3p, mmu-miR-20a-5p, mmu-miR-93-5p, mmu-miR-5126, mmu-miR-466d-5p, mmu-miR-301b-3p, mmu-miR-106a-5p, mmu-miR-15a-5p, mmu-miR-3969, mmu-miR-30e-5p, mmu-miR-20b-5p, mmu-miR-466l-5p, mmu-miR-5101, mmu-miR-743b-3p, mmu-miR-466k, mmu-miR-1897-5p, mmu-miR-335-3p, mmu-miR-1264-3p, mmu-miR-223-3p, mmu-miR-466i-5p,
mmu-miR-17-5p, mmu-miR-669f-3p, mmu-miR-190a-5p, mmu-miR-181a-5p, mmu-miR-324-3p
